Organism: Homo sapiens
Source: Probes & Drugs

Targets (19):
- BLM (BLM RecQ like helicase): biochemical pActivity 4.6
- ALOX15 (arachidonate 15-lipoxygenase): biochemical pActivity 5.7
- CASP1 (caspase 1): biochemical pActivity 4.4
- HSP90AA1 (heat shock protein 90 alpha family class A member 1): biochemical pActivity 4.83
- FFP: biochemical pActivity 4.25
- TGR: biochemical pActivity 4.35
- POLB (DNA polymerase beta): biochemical pActivity 4.4
- RECQL (RecQ like helicase): biochemical pActivity 4.45
- HSP90AB1 (heat shock protein 90 alpha family class B member 1): biochemical pActivity 4.83
- KDM4E (lysine demethylase 4E): biochemical pActivity 5.45
- ALDH1A1 (aldehyde dehydrogenase 1 family member A1): biochemical pActivity 4.55
- THRB (thyroid hormone receptor beta): biochemical pActivity 4.6
- HSD17B10 (hydroxysteroid 17-beta dehydrogenase 10): biochemical pActivity 5.1
- L3MBTL1 (L3MBTL histone methyl-lysine binding protein 1): biochemical pActivity 4.5
- MEN1 (menin 1): biochemical pActivity 5.05
- KMT2A (lysine methyltransferase 2A): biochemical pActivity 5.05
- FBXO3 (F-box protein 3): biochemical pActivity 5.5
- MAPT (microtubule associated protein tau): biochemical pActivity 5.45
- HTT (huntingtin): biochemical pActivity 4.65

Compound: PD226072
